Set: ENP1
Organism: Saccharomyces cerevisiae
Source: YeastEnrichr library PPI Hubs BioGRID 2018
Set type: interaction partners of the named gene

Genes (121):
- AFG3 (AAA family ATPase AFG3)
- ASC1 (40S ribosomal protein RACK1 ASC1)
- BFR2 (rRNA-processing protein BFR2)
- BMS1 (GTPase BMS1)
- BUD21 (Bud21p)
- BUD23 (18S rRNA (guanine1575-N7)-methyltransferase)
- BUL2 (ubiquitin-ubiquitin ligase BUL2)
- CBF5 (pseudouridine synthase CBF5)
- CCR4 (CCR4-NOT core exoribonuclease subunit CCR4)
- CRM1 (exportin CRM1)
- DBP8 (ATP-dependent RNA helicase DBP8)
- DHH1 (DExD/H-box ATP-dependent RNA helicase DHH1)
- DIA2 (DNA-binding SCF ubiquitin ligase subunit DIA2)
- DIM1 (putative dimethyladenosine transferase)
- DIP2 (snoRNA-binding rRNA-processing protein DIP2)
- ECM16 (ATP-dependent RNA helicase ECM16)
- EMG1 (18S rRNA pseudouridine methyltransferase)
- ENP1 (snoRNA-binding rRNA-processing protein ENP1)
- FAF1 (Faf1p)
- GIS2 (mRNA-binding translational activator GIS2)
- HAS1 (ATP-dependent RNA helicase HAS1)
- HMO1 (Hmo1p)
- HRR25 (serine/threonine protein kinase HRR25)
- HSP104 (chaperone ATPase HSP104)
- HTA2 (histone H2A)
- IMP3 (snoRNA-binding rRNA-processing protein IMP3)
- IMP4 (snoRNA-binding rRNA-processing protein IMP4)
- KAP104 (Kap104p)
- KRE33 (ribosome biosynthesis protein KRE33)
- KRI1 (Kri1p)
- KRR1 (ribosome biosynthesis protein KRR1)
- KSP1 (putative serine/threonine protein kinase KSP1)
- LTV1 (ribosome biogenesis protein LTV1)
- LYS9 (saccharopine dehydrogenase (NADP+, L-glutamate-forming))
- MDR1 (GTPase-activating protein MDR1)
- MEX67 (Mex67p)
- MMS22 (Mms22p)
- MPP10 (rRNA-processing protein MPP10)
- MPT5 (Mpt5p)
- MRD1 (RNA-binding ribosome biosynthesis protein MRD1)
- MTR2 (Mtr2p)
- MYO1 (myosin 1)
- NOB1 (rRNA-binding endoribonuclease)
- NOC4 (ribosome biosynthesis protein NOC4)
- NOP1 (rRNA methyltransferase NOP1)
- NOP14 (snoRNA-binding rRNA-processing protein NOP14)
- NOP15 (rRNA-binding ribosome biosynthesis protein NOP15)
- NOP56 (snoRNP complex protein NOP56)
- NOP58 (RNA-processing protein NOP58)
- NOP9 (RNA-binding RNA processing protein NOP9)
- PAT1 (deadenylation-dependent mRNA-decapping factor PAT1)
- PNO1 (Pno1p)
- POR1 (porin POR1)
- PRP43 (DEAH-box ATP-dependent RNA helicase PRP43)
- PTC3 (type 2C protein phosphatase PTC3)
- PWP2 (snoRNA-binding rRNA-processing protein PWP2)
- RCL1 (rRNA-processing endoribonuclease)
- RCN1 (Rcn1p)
- RDN18-1 (18S ribosomal RNA)
- RIO1 (protein kinase RIO1)
- RIO2 (protein kinase RIO2)
- ROK1 (RNA-dependent ATPase ROK1)
- RPC82 (DNA-directed RNA polymerase III subunit C82)
- RPF2 (rRNA-binding ribosome biosynthesis protein RPF2)
- RPL10 (60S ribosomal protein uL16 RPL10)
- RPL11A (60S ribosomal protein uL5 RPL11A)
- RPL17A (60S ribosomal protein uL22 RPL17A)
- RPL4A (60S ribosomal protein uL4 RPL4A)
- RPS0A (40S ribosomal protein uS2 RPS0A)
- RPS11A (40S ribosomal protein uS17 RPS11A)
- RPS11B (40S ribosomal protein uS17 RPS11B)
- RPS13 (40S ribosomal protein uS15 RPS13)
- RPS14A (40S ribosomal protein uS11 RPS14A)
- RPS14B (40S ribosomal protein uS11 RPS14B)
- RPS17A (40S ribosomal protein eS17 RPS17A)
- RPS17B (40S ribosomal protein eS17 RPS17B)
- RPS18A (40S ribosomal protein uS13 RPS18A)
- RPS1B (40S ribosomal protein eS1 RPS1B)
- RPS22B (40S ribosomal protein uS8 RPS22B)
- RPS24A (40S ribosomal protein eS24 RPS24A)
- RPS24B (40S ribosomal protein eS24 RPS24B)
- RPS26A (40S ribosomal protein eS26 RPS26A)
- RPS26B (40S ribosomal protein eS26 RPS26B)
- RPS28B (40S ribosomal protein eS28 RPS28B)
- RPS3 (40S ribosomal protein uS3 RPS3)
- RPS4A (40S ribosomal protein eS4 RPS4A)
- RPS4B (40S ribosomal protein eS4 RPS4B)
- RPS5 (40S ribosomal protein uS7 RPS5)
- RPS6A (40S ribosomal protein eS6 RPS6A)
- RPS7A (40S ribosomal protein eS7 RPS7A)
- RPS7B (40S ribosomal protein eS7 RPS7B)
- RPS8A (40S ribosomal protein eS8 RPS8A)
- RPS8B (40S ribosomal protein eS8 RPS8B)
- RPS9B (40S ribosomal protein uS4 RPS9B)
- RRP12 (mRNA-binding protein RRP12)
- RRP5 (Rrp5p)
- SAM1 (methionine adenosyltransferase SAM1)
- SLX9 (Slx9p)
- SNF2 (SWI/SNF catalytic subunit SNF2)
- SNP1 (U1 snRNP complex subunit SNP1)
- SNR30 (ncRNA)
- SOF1 (rRNA-processing protein SOF1)
- SPB4 (ATP-dependent RNA helicase SPB4)
- SSA3 (Hsp70 family ATPase SSA3)
- SSB2 (Hsp70 family ATPase SSB2)
- SSK22 (mitogen-activated protein kinase kinase kinase SSK22)
- SUI1 (translation initiation factor eIF1)
- SVF1 (Svf1p)
- TSR1 (small subunit rRNA maturation protein TSR1)
- ULP2 (SUMO protease ULP2)
- UTP10 (snoRNA-binding rRNA-processing protein UTP10)
- UTP15 (snoRNA-binding rRNA-processing protein UTP15)
- UTP20 (Utp20p)
- UTP22 (rRNA-processing protein UTP22)
- UTP4 (small subunit rRNA maturation protein UTP4)
- UTP6 (snoRNA-binding rRNA-processing protein UTP6)
- UTP7 (Utp7p)
- VTS1 (Vts1p)
- YBR138C (uncharacterized protein)
- YCK2 (serine/threonine protein kinase YCK2)
- YGR054W (translation initiation factor 2A)
